# PRDM14 (PR/SET domain 14) (part 2 of 3)

Organism: Homo sapiens
Source: TFLink, small- and large-scale evidence

Targets, continued:
GMFG, GMPPA, GMPR, GNA14, GNAO1, GNAS, GNAT2, GNAZ, GNB1, GNB1L, GNB3, GNB4, GNG13, GNG2, GNG3, GNG4, GNG5, GNG8, GNMT, GNPDA2, GNPTG, GOLGA1, GOLGA3, GOLGA4, GOLGA8A,
GOLGA8B, GOLM1, GOLPH3, GOLT1A, GON4L, GORAB, GORASP2, GOT1, GOT2, GP1BB, GP5, GPAM, GPATCH1, GPATCH2, GPATCH2L, GPATCH3, GPATCH4, GPATCH8, GPBP1, GPBP1L1, GPC1, GPC3, GPC4, GPC5, GPC6,
GPD2, GPER1, GPHN, GPN2, GPR101, GPR107, GPR108, GPR137, GPR137B, GPR139, GPR142, GPR146, GPR148, GPR152, GPR153, GPR157, GPR158, GPR173, GPR176, GPR26, GPR27, GPR3, GPR35, GPR37, GPR39,
GPR4, GPR50, GPR55, GPR6, GPR61, GPR63, GPR83, GPR84, GPR85, GPR87, GPRC5A, GPRC5B, GPRC5C, GPRIN2, GPRIN3, GPS1, GPS2, GPSM3, GPT, GPX4, GPX7, GRAMD1B, GRAMD2B, GRAMD4, GRB10,
GRB2, GREB1, GREB1L, GREM1, GREP1, GRHL1, GRHL2, GRHL3, GRIA1, GRIA3, GRID1, GRID2, GRIK2, GRIK3, GRIK4, GRIN1, GRIN2A, GRIN2B, GRIN2C, GRIN2D, GRK2, GRK4, GRK5, GRK6, GRM1,
GRM2, GRM4, GRM7, GRM8, GRN, GRPEL1, GRTP1, GRWD1, GRXCR2, GSE1, GSG1, GSK3A, GSK3B, GSKIP, GSN, GSPT1, GSS, GSTCD, GSTK1, GSTM2, GSTM4, GSTO1, GSTZ1, GSX1, GTF2A2,
GTF2B, GTF2E1, GTF2IRD1, GTF2IRD2B, GTF3C2, GTF3C3, GTF3C4, GTF3C6, GTPBP3, GTPBP4, GTSE1, GTSF1, GUCA2A, GUCD1, GUCY1A1, GUCY1A2, GUSB, GVQW3, GXYLT1, GYPE, GZF1, H1-0, H1-10, H1-7, H2AC25,
H2AC7, H2AZ1, H2BC26, H2BC4, H2BC5, H2BC9, H3-3A, H3C1, H4C1, H6PD, HAAO, HABP2, HACD2, HACD3, HACE1, HADHA, HADHB, HAGH, HAND1, HAND2, HAO2, HAP1, HAPLN3, HAPLN4, HAPSTR1,
HARBI1, HAS2, HASPIN, HAUS2, HAUS5, HAUS8, HBM, HBZ, HCFC2, HCK, HCN1, HCN2, HCN3, HCRTR1, HCST, HDAC1, HDAC10, HDAC11, HDAC2, HDAC3, HDAC4, HDAC5, HDAC7, HDAC9, HDDC3,
HDGF, HDHD5, HDLBP, HEBP1, HECTD3, HECW1, HECW2, HELQ, HELZ, HELZ2, HEMK1, HEMK2, HENMT1, HERC1, HERC4, HERC6, HERPUD1, HERPUD2, HES1, HES2, HES3, HES4, HES7, HEXD, HEXIM1,
HEY1, HEY2, HEYL, HFM1, HGF, HGS, HGSNAT, HHAT, HHIP, HHIPL1, HIBADH, HIC1, HID1, HIF1AN, HIGD1C, HIGD2A, HIGD2B, HILPDA, HINT1, HINT3, HIPK2, HIPK3, HIRA, HIVEP1, HIVEP2,
HIVEP3, HJURP, HJV, HK2, HKDC1, HLCS, HLX, HMBOX1, HMBS, HMCN1, HMG20A, HMG20B, HMGA1, HMGA2, HMGB2, HMGCL, HMGCLL1, HMGN2, HMGN3, HMGN4, HMGXB3, HMMR, HMOX2, HMX2, HMX3,
HNF1B, HNMT, HNRNPA0, HNRNPA1, HNRNPA2B1, HNRNPAB, HNRNPD, HNRNPF, HNRNPH3, HNRNPR, HOMER1, HOMEZ, HOOK1, HOOK2, HOOK3, HOPX, HORMAD2, HOXA1, HOXA10, HOXA11, HOXA13, HOXA5, HOXA7, HOXB1, HOXB13,
HOXB2, HOXB3, HOXB4, HOXB5, HOXB7, HOXB9, HOXC11, HOXC12, HOXC4, HOXC5, HOXC9, HOXD1, HOXD10, HOXD12, HOXD13, HOXD3, HOXD4, HOXD8, HOXD9, HP1BP3, HPCA, HPCAL4, HPS5, HPSE2, HR,
HRH2, HRH3, HS2ST1, HS3ST1, HS3ST3A1, HS3ST3B1, HS3ST4, HS6ST1, HS6ST2, HS6ST3, HSBP1L1, HSD11B1L, HSD17B1, HSD17B11, HSD17B14, HSD17B3, HSD17B4, HSD17B8, HSF2, HSF2BP, HSF4, HSP90AA1, HSPA12A, HSPA14, HSPA6,
HSPA9, HSPB1, HSPBAP1, HSPD1, HSPE1-MOB4, HSPG2, HTATSF1, HTD2, HTR1B, HTR4, HTR5A, HTR6, HTRA1, HTRA2, HTRA4, HUNK, HUS1, HYAL2, HYDIN, HYLS1, HYOU1, IARS2, IBTK, ICA1, ICA1L,
ICAM1, ICAM5, ICMT, ICOS, ID2, ID3, IDE, IDH1, IDH3G, IDNK, IER3IP1, IER5, IER5L, IFFO1, IFFO2, IFI16, IFI30, IFI35, IFNAR1, IFNGR1, IFNL3, IFT122, IFT140, IFT22, IFT52,
IFT56, IFT70A, IFT70B, IFT74, IFT88, IGDCC3, IGDCC4, IGF1, IGF1R, IGF2, IGF2BP1, IGF2BP2, IGF2R, IGFBP2, IGFBP5, IGFBP7, IGHMBP2, IGLV3-19, IGSF9, IGSF9B, IKBIP, IKBKB, IKZF4, IKZF5, IL10RA,
IL10RB, IL12A, IL12B, IL12RB1, IL16, IL17RA, IL17RB, IL17RD, IL17REL, IL19, IL1R1, IL1RAP, IL1RAPL1, IL20RB, IL25, IL27RA, IL34, IL36RN, IL40, IL4I1, IL4R, IL5RA, IL6ST, IL7, ILDR2,
ILK, IMMP2L, IMMT, IMP3, IMPA2, IMPACT, IMPG1, IMPG2, INAFM1, INAFM2, INAVA, INCA1, ING4, INHBA, INHBB, INHBE, INKA2, INO80, INO80C, INPP4A, INPP4B, INPP5B, INPP5E, INPP5F, INPP5J,
INPP5K, INPPL1, INSIG1, INSIG2, INSL6, INSM1, INSRR, INSYN1, INSYN2A, INTS1, INTS10, INTS11, INTS13, INTS14, INTS2, INTS3, INTS4, INTS5, INTS6, INTS7, INTU, IPMK, IPO13, IPO4, IPO5,
IQCC, IQCE, IQCH, IQCK, IQGAP2, IQSEC3, IRAK1BP1, IRF1, IRF2BP2, IRF5, IRF8, IRGQ, IRS1, IRS4, IRX1, IRX2, IRX2-DT, IRX3, IRX4, ISCA1, ISCA2, ISG15, ISG20L2, ISL1, ISL2,
ISLR2, ISM1, ISOC1, ISOC2, IST1, ISX, ISYNA1, ITFG1, ITGA10, ITGA11, ITGA4, ITGA5, ITGA6, ITGA8, ITGAE, ITGAV, ITGB1BP1, ITGB2, ITGB3, ITGB3BP, ITGB4, ITGB5, ITGB7, ITGB8, ITIH5,
ITIH6, ITK, ITLN2, ITM2A, ITM2C, ITPK1, ITPKB, ITPKC, ITPR2, ITPRID1, ITPRID2, ITPRIP, ITPRIPL1, ITPRIPL2, ITSN1, ITSN2, IVD, IVNS1ABP, IYD, IZUMO2, JADE1, JAG1, JAGN1, JAK3, JAKMIP1,
JAM3, JAML, JARID2, JCHAIN, JDP2, JKAMP, JMJD4, JMJD6, JMJD8, JOSD2, JPH2, JPH3, JPH4, JRK, JRKL, JSRP1, JTB, JUN, JUNB, JUND, JUP, KANK1, KANK2, KANK3, KANK4,
KANSL1L, KANSL3, KAT14, KAT2B, KAT6A, KAT6B, KAT7, KATNA1, KATNAL1, KATNBL1, KATNIP, KAZALD1, KAZN, KBTBD12, KBTBD4, KBTBD8, KCMF1, KCNA2, KCNA3, KCNA4, KCNA5, KCNA6, KCNAB2, KCNAB3, KCNB1,
KCNB2, KCNC2, KCNC4, KCND1, KCND2, KCND3, KCNE2, KCNE5, KCNG1, KCNG3, KCNH3, KCNH5, KCNH8, KCNIP1, KCNIP3, KCNJ11, KCNJ12, KCNJ15, KCNJ2, KCNJ4, KCNJ5, KCNJ6, KCNK1, KCNK12, KCNK13,
KCNK15, KCNK2, KCNK4, KCNK5, KCNK7, KCNMA1, KCNMB1, KCNMB2, KCNMB3, KCNMB4, KCNN1, KCNN3, KCNN4, KCNQ1, KCNQ3, KCNQ4, KCNQ5, KCNT1, KCNT2, KCNU1, KCP, KCTD1, KCTD10, KCTD11, KCTD15,
KCTD16, KCTD17, KCTD2, KCTD20, KCTD21, KCTD7, KCTD8, KDELR3, KDF1, KDM1A, KDM2B, KDM4A, KDM4B, KDM4C, KDM4D, KDM5A, KDM5B, KDM5C, KDM6A, KDM6B, KDM7A, KDR, KDSR, KEAP1, KHDC1,
KHDC4, KHDRBS1, KHDRBS2, KHDRBS3, KHK, KHSRP, KIAA0232, KIAA0319, KIAA0319L, KIAA0513, KIAA0825, KIAA1191, KIAA1217, KIAA1328, KIAA1549, KIAA1671, KIAA1755, KIAA1958, KICS2, KIF13B, KIF14, KIF16B, KIF17, KIF18A, KIF18B,
KIF19, KIF1A, KIF1B, KIF1C, KIF20A, KIF20B, KIF21A, KIF25, KIF26A, KIF26B, KIF2B, KIF2C, KIF3C, KIF5A, KIF5B, KIF6, KIFC2, KIN, KIRREL1, KIRREL2, KIRREL3, KIT, KLC2, KLF11, KLF12,
KLF13, KLF15, KLF16, KLF3, KLF4, KLF6, KLF9, KLHDC10, KLHDC7A, KLHDC8B, KLHL14, KLHL15, KLHL17, KLHL18, KLHL21, KLHL23, KLHL24, KLHL26, KLHL27, KLHL29, KLHL30, KLHL35, KLHL42, KLHL6, KLHL7,
KMT2A, KMT2B, KMT2D, KMT2E, KMT5A, KMT5B, KNDC1, KNL1, KPNA3, KPNA5, KPNA7, KPNB1, KPRP, KRABD3, KRAS, KREMEN1, KREMEN2, KRI1, KRT10-AS1, KRT18, KRT3, KRT71, KRT8, KRT82, KRT83,
KRT86, KRTAP10-2, KRTAP10-9, KRTCAP2, KRTCAP3, KTI12, KXD1, KY, KYNU, L1CAM, LACC1, LACRT, LACTB, LACTB2, LAG3, LAMA2, LAMA3, LAMA4, LAMA5, LAMB1, LAMB2, LAMC1, LAMP3, LAMTOR1, LAMTOR2,
LAMTOR5, LAP3, LAPTM4B, LAPTM5, LARGE1, LARP1, LARP6, LARS2, LAS1L, LASP1, LASP1NB, LATS1, LATS2, LBH, LBHD1, LBX1, LBX2, LCK, LCLAT1, LCMT1, LCNL1, LCOR, LCORL, LCP1, LCP2,
LDB1, LDB2, LDHA, LDHB, LDHD, LDLRAD4, LDLRAP1, LEF1, LEFTY1, LEMD1, LEMD2, LEMD3, LENEP, LETM1, LFNG, LGALS12, LGALS3, LGALS3BP, LGI1, LGR4, LHCGR, LHFPL1, LHFPL3, LHFPL4, LHFPL6,
LHX1, LHX2, LHX4, LHX5, LHX6, LHX9, LIAT1, LIFR, LIG1, LIG4, LIMA1, LIMCH1, LIMD2, LIME1, LIMK1, LIMK2, LIMS1, LIMS2, LIN28A, LIN52, LINC02694, LINC02961, LINC03042, LINGO1, LINGO2,
LINS1, LIPA, LIPC, LIPG, LIPK, LIPT1, LITAF, LKAAEAR1, LLGL1, LLGL2, LMAN1L, LMAN2, LMAN2L, LMBRD1, LMF1, LMLN, LMNA, LMNB2, LMNTD1, LMO1, LMO3, LMO4, LMO7, LMOD3, LMX1B,
LNPEP, LNX1, LNX2, LOC102724594, LOX, LOXHD1, LOXL1, LPAR1, LPAR3, LPCAT1, LPCAT3, LPCAT4, LPGAT1, LPIN1, LPIN2, LPIN3, LPP, LRAT, LRATD1, LRATD2, LRBA, LRCH1, LRCH3, LRCH4, LRCOL1,
LRFN1, LRFN2, LRFN3, LRFN5, LRIF1, LRIG1, LRIG2, LRIG3, LRMDA, LRP1, LRP1B, LRP2, LRP4, LRP5, LRPPRC, LRRC10B, LRRC15, LRRC17, LRRC2, LRRC23, LRRC24, LRRC26, LRRC27, LRRC32, LRRC36,
LRRC37A, LRRC37A3, LRRC38, LRRC3B, LRRC41, LRRC42, LRRC47, LRRC49, LRRC4C, LRRC55, LRRC59, LRRC61, LRRC7, LRRC71, LRRC8A, LRRC8D, LRRFIP1, LRRFIP2, LRRIQ1, LRRK1, LRRN2, LRRN3, LRRTM4, LRTM2, LRTOMT,
LSAMP, LSG1, LSM14A, LSM14B, LSM5, LSM6, LSM7, LSM8, LSR, LTA4H, LTAP1, LTBP1, LTBP3, LTBP4, LTC4S, LTK, LTO1, LTV1, LUC7L2, LURAP1, LUZP1, LY75, LYL1, LYN, LYNX1,
LYNX1-SLURP2, LYPD5, LYPD6, LYPD6B, LYRM2, LYRM4, LYSET, LYSMD1, LYSMD2, LYST, LZIC, LZTS1, LZTS3, M1AP, MAB21L2, MACF1, MACO1, MACROH2A1, MACROH2A2, MAD1L1, MAD2L1, MAD2L2, MADD, MAEL, MAF,
MAF1, MAFA, MAFB, MAFG, MAGEB10, MAGEB16, MAGEB17, MAGEB2, MAGED1, MAGED2, MAGEF1, MAGEL2, MAGI1, MAGI2, MAGI3, MAIP1, MAJIN, MALL, MALRD1, MAMDC2, MAMDC4, MAML2, MAML3, MAMSTR, MAN1A1,
MAN1A2, MAN1B1, MAN1C1, MAN2A1, MAN2A2, MAN2C1, MANEA, MANSC1, MAOA, MAP1A, MAP1B, MAP1LC3B, MAP1LC3C, MAP2, MAP2K2, MAP2K3, MAP2K5, MAP3K1, MAP3K10, MAP3K11, MAP3K12, MAP3K13, MAP3K14, MAP3K20, MAP3K5,
MAP3K6, MAP3K7, MAP3K8, MAP3K9, MAP4, MAP4K2, MAP4K3, MAP4K4, MAP6, MAP7, MAP7D1, MAP7D3, MAP9, MAPDA, MAPK10, MAPK11, MAPK1IP1L, MAPK4, MAPK8IP1, MAPK8IP2, MAPK8IP3, MAPKAPK2, MAPKAPK5, MAPRE2, MAPT,
MARCHF10, MARCHF3, MARCHF4, MARCHF6, MARCHF8, MARCKSL1, MARCO, MARK1, MARK2, MARK3, MARS1, MARVELD2, MARVELD3, MASP2, MAST2, MAST4, MAT2A, MAT2B, MATCAP1, MATCAP2, MATN1, MATN2, MATN3, MATR3, MAVS,
MBD1, MBD5, MBIP, MBNL1, MBNL2, MBNL3, MBOAT1, MBOAT2, MBP, MBTD1, MBTPS1, MC4R, MCAM, MCAT, MCC, MCCC1, MCEE, MCF2L, MCF2L2, MCM3AP, MCM4, MCM8, MCOLN1, MCOLN2, MCOLN3,
MCPH1, MCRIP2, MCTP1, MCTP2, MCU, MDFIC, MDGA2, MDH1B, MDH2, MDK, MDM4, MDN1, MDS2, ME1, ME3, MEAF6, MECOM, MECR, MED10, MED12, MED12L, MED13, MED15, MED17, MED18,
MED19, MED22, MED23, MED25, MED27, MED29, MED31, MED6, MEDAG, MEF2A, MEF2B, MEF2D, MEGF10, MEGF6, MEGF8, MEGF9, MEI1, MEIG1, MEIS1, MEIS2, MEIS3, MELTF, MEMO1, MEPCE, MERTK,
MESD, MESP1, MEST, MET, METRN, METTL1, METTL15, METTL16, METTL18, METTL21A, METTL22, METTL23, METTL25, METTL26, METTL3, METTL8, MEX3A, MEX3B, MEX3C, MEX3D, MFAP1, MFAP2, MFAP3, MFAP3L, MFF,
MFGE8, MFN1, MFN2, MFNG, MFRP, MFSD11, MFSD12, MFSD2B, MGA, MGAM, MGARP, MGAT1, MGAT3, MGAT4B, MGAT5, MGAT5B, MGME1, MGRN1, MGST2, MGST3, MIA2, MIB1, MIB2, MICAL2, MICAL3,
MICALL2, MID1, MID1IP1, MIDEAS, MIDN, MIEF1, MIEF2, MIEN1, MIF4GD, MIIP, MINAR1, MINDY1, MINDY2, MINK1, MINPP1, MIPEP, MIR9-1HG, MIS18BP1, MISFA, MITD1, MIX23, MIXL1, MKI67, MKKS, MKLN1,
MKNK2, MKX, MLC1, MLEC, MLF2, MLIP, MLLT10, MLLT3, MLLT6, MLPH, MLX, MLXIP, MLYCD, MMAA, MMP11, MMP13, MMP15, MMP16, MMP2, MMP21, MMP25, MMP9, MMRN2, MMS19, MMS22L,
MN1, MNAT1, MND1, MNMIP1, MNT, MNX1, MOAP1, MOB1B, MOB3B, MOB4, MOBP, MOCOS, MOGAT1, MOGAT2, MON1B, MORC2, MORF4L1, MORN1, MORN2, MOSPD1, MOV10, MPC2, MPDU1, MPDZ, MPHOSPH10,
MPI, MPLKIP, MPND, MPP1, MPP3, MPP7, MPPED2, MPRIP, MPST, MPV17L2, MPZL1, MRAS, MRC2, MREG, MRGBP, MRGPRF, MRM3, MRNIP, MROH1, MROH8, MRPL11, MRPL12, MRPL14, MRPL15, MRPL16,
MRPL18, MRPL20, MRPL21, MRPL24, MRPL28, MRPL33, MRPL34, MRPL36, MRPL39, MRPL40, MRPL42, MRPL44, MRPL46, MRPL47, MRPL54, MRPL55, MRPL58, MRPL9, MRPS11, MRPS15, MRPS18C, MRPS2, MRPS22, MRPS23, MRPS26,
MRPS27, MRPS28, MRPS30, MRPS31, MRPS34, MRPS35, MRPS6, MRPS7, MRPS9, MRTFA, MRTFB, MRTO4, MS4A10, MS4A5, MSANTD4, MSC, MSGN1, MSH3, MSH5, MSI1, MSI2, MSL1, MSL2, MSMP, MSR1,
MSRA, MSRB3, MST1, MSX1, MT1E, MT2A, MTA1, MTA2, MTA3, MTAP, MTARC2, MTCL2, MTCL3, MTCP1, MTERF3, MTERF4, MTF1, MTF2, MTFR1L, MTFR2, MTG1, MTG2, MTHFR, MTHFS, MTHFSD,
MTIF2, MTIF3, MTMR10, MTMR3, MTNAP1, MTRES1, MTREX, MTRNR2L1, MTRNR2L8, MTRR, MTSS1, MTSS2, MTTP, MTURN, MTUS1, MTX1, MTX2, MUC1, MUC12, MUC20, MUC3A, MUCL1, MUL1, MUS81, MVB12A,
MVB12B, MX2, MXD3, MXI1, MXRA5, MXRA7, MXRA8, MYBBP1A, MYBL2, MYBPC1, MYBPH, MYBPHL, MYC, MYCBP, MYCL, MYCN, MYD88, MYEOV, MYF5, MYF6, MYH10, MYH3, MYH7, MYH7B, MYH9,
MYL12B, MYL2, MYL3, MYL4, MYL7, MYLIP, MYLK2, MYMK, MYO10, MYO15A, MYO16, MYO18A, MYO18B, MYO1B, MYO1C, MYO1D, MYO1E, MYO3A, MYO3B, MYO5A, MYO5C, MYO9B, MYOC, MYOCOS, MYOD1,
MYORG, MYPN, MYRF, MYRFL, MYRIP, MYZAP, MZF1, MZT2B, N4BP2, N4BP2L1, N4BP2L2, NAA10, NAA11, NAA16, NAA30, NAA38, NAA40, NAALADL1, NAALADL2, NAB2, NABP2, NACA2, NACC1, NACC2, NADK,
NADK2, NAE1, NAF1, NAGLU, NAGS, NALF1, NANOG, NANOGP8, NANOS3, NANP, NAP1L1, NAP1L4, NAP1L5, NAPA, NAPB, NASP, NAT14, NAT16, NATD1, NAV2, NAV3, NAXD, NBAS, NBEA, NBEAL2,
NBL1, NBPF1, NBPF10, NBPF11, NBPF12, NBPF15, NBPF3, NBR1, NCALD, NCAM1, NCAM2, NCAN, NCAPD2, NCAPD3, NCAPG, NCAPG2, NCAPH, NCBP1, NCBP2, NCBP2AS2, NCBP3, NCDN, NCEH1, NCKAP1, NCKAP5,
NCKAP5L, NCOA2, NCOA6, NCOR1, NCOR2, NCSTN, NDC1, NDEL1, NDFIP1, NDFIP2, NDNF, NDRG2, NDST2, NDST3, NDUFA10, NDUFA12, NDUFA13, NDUFAF1, NDUFAF3, NDUFAF4, NDUFAF5, NDUFAF6, NDUFAF8, NDUFB1, NDUFB5,
NDUFB7, NDUFC1, NDUFC2, NDUFC2-KCTD14, NDUFS2, NDUFS5, NDUFS6, NDUFV1, NDUFV3, NEBL, NECAB1, NECAB3, NECAP1, NECAP2, NECTIN1, NECTIN2, NECTIN3, NECTIN4, NEDD1, NEDD4L, NEDD8, NEDD8-MDP1, NEGR1, NEIL1, NEK2,
NEK5, NELL1, NELL2, NEMF, NEMP1, NEMP2, NENF, NETO1, NETO2, NEU2, NEURL1B, NEURL2, NEURL3, NEUROD1, NEUROD4, NEUROD6, NEUROG1, NEUROG2, NEUROG3, NEXN, NF1, NFAM1, NFATC1, NFATC2, NFE2L1,
NFE2L2, NFIA, NFIB, NFIC, NFIL3, NFIX, NFKB2, NFKBIA, NFKBIZ, NFRKB, NFS1, NFU1, NFX1, NFYC, NGEF, NGF, NGFR, NHLRC3, NHLRC4, NHS, NHSL1, NHSL3, NIBAN1, NIBAN3, NICN1,
NICOL1, NID1, NIFK, NIN, NINJ2, NIP7, NIPA2, NIPAL4, NIPSNAP3B, NISCH, NKAIN1, NKAIN2, NKAIN3, NKAIN4, NKAP, NKAPD1, NKD1, NKIRAS1, NKIRAS2, NKRF, NKTR, NKX2-2, NKX2-3, NKX2-8, NKX3-2,
NKX6-1, NLGN1, NLGN2, NLK, NLN, NLRC3, NLRP14, NMD3, NME1, NME2, NME3, NMNAT1, NMRAL1, NMRK2, NMU, NMUR1, NMUR2, NNAT, NOA1, NOC2L, NOC4L, NOCT, NOD1, NOG, NOL11,
NOL3, NOL4, NOL4L, NOL7, NOL8, NOL9, NOLC1, NOM1, NOP10, NOP14, NOP2, NOP53, NOP56, NOS1AP, NOSTRIN, NOTCH4, NOTO, NOTUM, NOX4, NOX5, NPAS2, NPB, NPBWR1, NPC1L1, NPC2,
NPEPL1, NPFF, NPFFR1, NPHP4, NPHS1, NPHS2, NPL, NPNT, NPPB, NPPC, NPR1, NPR3, NPTX1, NPTX2, NPVF, NPY, NPY2R, NPY4R, NQO2, NR1D1, NR1D2, NR1H3, NR2C2, NR2C2AP, NR2E1,
NR2F1, NR2F2, NR2F6, NR3C1, NR3C2, NR4A1, NR4A3, NR5A2, NR6A1, NRARP, NRBP2, NRG2, NRG3, NRGN, NRIP1, NRK, NRN1, NRP2, NRROS, NRXN1, NRXN2, NRXN3, NSA2, NSD1, NSD3,
NSFL1C, NSL1, NSMCE3, NSMF, NSUN5, NSUN6, NSUN7, NT5C, NT5C1A, NT5C1B, NT5C2, NT5DC3, NTAQ1, NTF3, NTM, NTMT1, NTN1, NTN3, NTN4, NTN5, NTNG1, NTNG2, NTRK1, NTRK2, NTRK3,
NTSR1, NTSR2, NUAK1, NUAK2, NUBPL, NUCKS1, NUCLEOLIN, NUDC, NUDCD2, NUDCD3, NUDT14, NUDT22, NUDT5, NUDT6, NUDT7, NUDT8, NUDT9, NUMA1, NUMB, NUMBL, NUP133, NUP155, NUP210L, NUP37, NUP43,
NUP50, NUP58, NUP62, NUP85, NUPR2, NUS1, NUSAP1, NUTM1, NVL, NWD2, NXF1, NXN, NXPH1, NXPH2, NXPH3, NXPH4, NXT1, NYAP2, NYNRIN, OAF, OAS2, OAT, OAZ3, OBI1, OBP2B,
OBSCN, OBSCN-AS1, OBSL1, OCC1, ODAD1, ODC1, ODF2L, ODR4, OFCC1, OGFR, OGT, OIP5, OLA1, OLFM1, OLFM3, OLFML3, OLIG1, OLIG2, OLIG3, ONECUT1, OOEP, OPA1, OPA3, OPCML, OPHN1,
OPN5, OPRD1, OPRL1, OPTC, OR10AD1, OR10D3, OR2M4, OR52B2, OR56A1, OR6S1, OR9G1, ORAI2, ORAI3, ORC2, ORC3, ORC5, ORMDL1, OSBPL1A, OSBPL3, OSBPL6, OSBPL8, OSBPL9, OSCP1, OSER1, OSR2,
OSTC, OSTM1, OTOP2, OTOP3, OTOS, OTP, OTUB1, OTUB2, OTUD7B, OTULIN, OTULINL, OTX1, OTX2, OVCA2, OVOL1, OXCT1, OXGR1, OXLD1, OXSM, OXTR, P2RX3, P2RX4, P2RY1, P2RY11, P2RY12,
P2RY14, P2RY2, P3H1, P3H2, P3H3, P3H4, P4HA2, P4HTM, PAAT, PABPC1L, PABPC4L, PACRG, PACS1, PACS2, PACSIN3, PADI1, PADI2, PADI3, PAFAH1B1, PAFAH2, PAG1, PAH, PAIP1, PAK1IP1, PAK3,
PAK4, PAK5, PALB2, PALLD, PALM2AKAP2, PALMD, PAN3, PANK2, PANX1, PAPLN, PAPOLG, PAPPA, PAPPA2, PAPSS1, PAQR7, PAQR9, PARD3, PARD3B, PARD6A, PARD6B, PARK7, PARL, PARN, PARP1, PARP11,
PARP15, PARP16, PARP3, PARP6, PARP9, PARPBP, PARVA, PARVG, PATJ, PATL2, PATZ1, PAWR, PAX2, PAX3, PAX5, PAX6, PAX7, PAXIP1, PBK, PBLD, PBOV1, PBX1, PBX3, PBXIP1, PC,
PCBD1, PCBD2, PCBP1, PCBP3, PCBP4, PCCA, PCDH1, PCDH10, PCDH17, PCDH18, PCDH19, PCDH20, PCDH8, PCDH9, PCDHB1, PCDHB3, PCDHGA11, PCDHGA8, PCGF2, PCGF5, PCGF6, PCID2, PCIF1, PCLAF, PCLO,
PCMTD1, PCMTD2, PCNT, PCNX1, PCNX3, PCNX4, PCOLCE2, PCSK4, PCSK5, PCTP, PCYT1A, PDCD1, PDCD1LG2, PDCD2L, PDCD5, PDCD6, PDCD6IP, PDCD7, PDE10A, PDE11A, PDE1A, PDE1B, PDE1C, PDE2A, PDE3A,
PDE3B, PDE4A, PDE4B, PDE4C, PDE4D, PDE4DIP, PDE6D, PDE7A, PDE8A, PDE8B, PDE9A, PDF, PDGFA, PDGFB, PDGFC, PDGFRA, PDGFRB, PDIA5, PDIK1L, PDK1, PDK3, PDK4, PDLIM4, PDLIM7, PDRG1,
PDS5A, PDX1, PDXK, PDZD4, PDZD8, PDZD9, PDZRN3, PDZRN4, PEAK1, PEAK3, PEAR1, PEBP4, PECAM1, PEDS1, PEDS1-UBE2V1, PEF1, PEG3, PELP1, PEMT, PEPD, PER2, PER3, PERM1, PES1, PET117,
PEX10, PEX11B, PEX13, PEX14, PEX16, PEX3, PEX5, PEX5L, PF4, PFDN4, PFKFB4, PFKL, PFKM, PFKP, PFN1, PFN3, PFN4, PGAP1, PGAP4, PGBD2, PGBD3, PGBD4, PGD, PGF, PGGT1B,
PGK1, PGM1, PGM3, PGM5, PGRMC1, PGS1, PHACTR1, PHACTR2, PHACTR3, PHACTR4, PHAF1, PHB2, PHC2, PHF10, PHF13, PHF14, PHF19, PHF21A, PHF21B, PHGDH, PHGR1, PHIP, PHKA2, PHKB, PHLDA1,
PHLDA3, PHLDB1, PHLDB2, PHLPP1, PHOSPHO2, PHOX2A, PHTF1, PHTF2, PHYHIPL, PHYKPL, PI16, PIANP, PIAS2, PIAS3, PIAS4, PICALM, PID1, PIDD1, PIEZO1, PIEZO2, PIF1, PIGA, PIGBOS1, PIGC, PIGG,
PIGH, PIGK, PIGL, PIGM, PIGO, PIGP, PIGQ, PIGS, PIGU, PIGV, PIGX, PIGZ, PIH1D2, PIK3C2G, PIK3C3, PIK3CA, PIK3IP1, PIK3R1, PIK3R2, PIK3R3, PIK3R5, PILRA, PIM1, PINK1, PIP4K2B,
PIP4K2C, PIP4P2, PIP5K1B, PIP5KL1, PITPNA, PITPNC1, PITPNM1, PITX1, PITX2, PIWIL4, PKD1L1, PKD1L2, PKDCC, PKHD1, PKIA, PKIB, PKIG, PKLR, PKM, PKN2, PKN3, PKNOX1, PKNOX2, PKP1, PKP4,
PLA2G4D, PLA2G4E, PLA2G5, PLA2G6, PLA2R1, PLAC8, PLAG1, PLAGL1, PLAGL2, PLAUR, PLB1, PLCB1, PLCB2, PLCB3, PLCB4, PLCD1, PLCD4, PLCE1, PLCG1, PLCG2, PLCH1, PLCL1, PLCL2, PLCXD2, PLCZ1,
PLD1, PLD6, PLEC, PLEK2, PLEKHA5, PLEKHA6, PLEKHA7, PLEKHA8, PLEKHB1, PLEKHB2, PLEKHD1, PLEKHG3, PLEKHG4B, PLEKHG5, PLEKHG6, PLEKHH1, PLEKHH3, PLEKHJ1, PLEKHM2, PLEKHM3, PLEKHN1, PLEKHO2, PLET1, PLGRKT, PLK1,
PLK2, PLK3, PLK5, PLLP, PLN, PLOD1, PLOD2, PLOD3, PLPP3, PLPP4, PLPP6, PLS1, PLS3, PLSCR1, PLSCR2, PLSCR3, PLSCR4, PLSCR5, PLTP, PLXDC2, PLXNA1, PLXNA2, PLXNA3, PLXNA4, PLXNB3,
PLXNC1, PLXND1, PM20D2, PMAIP1, PMEL, PMEPA1, PMF1, PML, PMM2, PMP22, PMS1, PMS2, PMVK, PNMA2, PNMT, PNN, PNO1, PNPLA4, PNPLA7, PNPLA8, PNRC2, POC1A, POC1B, POC1B-GALNT4, PODNL1,
PODXL, POFUT1, POFUT2, POFUT3, POFUT4, POGLUT3, POLA2, POLD3, POLDIP2, POLE3, POLG, POLH, POLK, POLN, POLR1A, POLR1B, POLR1C, POLR1D, POLR1G, POLR1H, POLR2D, POLR2H, POLR2L, POLR2M, POLR3A,
POLR3B, POLR3C, POLR3GL, POMC, POMGNT1, POMK, POMP, POMT1, PON3, POP7, POU2F1, POU3F1, POU3F2, POU3F3, POU3F4, POU4F1, POU4F2, POU4F3, POU5F1, POU5F1B, POU6F1, POU6F2, PPA2, PPARA, PPARG,
PPARGC1A, PPARGC1B, PPCDC, PPCS, PPDPF, PPEF1, PPEF2, PPFIA1, PPFIA2, PPFIA3, PPFIA4, PPFIBP1, PPFIBP2, PPHLN1, PPIA, PPIC, PPIE, PPIF, PPIG, PPIH, PPIL2, PPIL4, PPIL6, PPL, PPM1H,
PPM1J, PPM1K, PPM1L, PPM1N, PPOX, PPP1R12A, PPP1R12C, PPP1R13L, PPP1R14A, PPP1R14B, PPP1R14C, PPP1R14D, PPP1R15B, PPP1R16A, PPP1R1A, PPP1R2, PPP1R3A, PPP1R3B, PPP1R3D, PPP1R3E, PPP1R3G, PPP1R7, PPP1R8, PPP1R9B, PPP2R2B,
PPP2R2D, PPP2R3A, PPP2R5A, PPP2R5B, PPP2R5C, PPP2R5E, PPP3CA, PPP3R1, PPP4R2, PPP4R3A, PPP4R4, PPP5C, PPP6R1, PPP6R3, PPT2, PRAC1, PRADC1, PRAG1, PRAP1, PRC1, PRDM1, PRDM10, PRDM11, PRDM12, PRDM14,
PRDM16, PRDM2, PRDM6, PRDM8, PRDX1, PRDX2, PRDX5, PRELID1, PRELID2, PRELID3A, PREPL, PREX1, PREX2, PRICKLE1, PRICKLE2, PRICKLE3, PRICKLE4, PRKAB2, PRKAG2, PRKAR2B, PRKCA, PRKCB, PRKCE, PRKCH, PRKCI,
PRKCZ, PRKD1, PRKD2, PRKD3, PRKDC, PRKG1, PRKN, PRKRA, PRKRIP1, PRKX, PRLHR, PRMT5, PRMT6, PRMT7, PRMT8, PRNP, PROC, PROCR, PROK2, PROKR1, PROM1, PROSER1, PROSER3, PROX1, PROZ,
PRP4K, PRPF18, PRPF3, PRPF40A, PRPF6, PRPH, PRPSAP1, PRR11, PRR12, PRR15, PRR16, PRR23E, PRR35, PRRC2B, PRRG3, PRRT1, PRRT3, PRRX1, PRSS23, PRSS56, PRTFDC1, PRTG, PRUNE1, PRUNE2, PRXL2A,
PRXL2B, PRXL2C, PSAP, PSAT1, PSCA, PSD, PSD2, PSD3, PSIP1, PSKH2, PSMA1, PSMA5, PSMB1, PSMB4, PSMB7, PSMC1, PSMC3, PSMC3IP, PSMC5, PSMD1, PSMD13, PSMD14, PSMD2, PSMD3, PSMD7,
PSMD9, PSME4, PSMF1, PSMG1, PSMG2, PSMG3, PSMG4, PSRC1, PSTK, PSTPIP1, PSTPIP2, PTAFR, PTBP1, PTCD1, PTCD3, PTCH1, PTCH2, PTDSS1, PTDSS2, PTEN, PTF1A, PTGER1, PTGER2, PTGER3, PTGER4,
PTGES2, PTGFR, PTGFRN, PTGS2, PTH1R, PTH2R, PTHLH, PTK2, PTK2B, PTK6, PTK7, PTMA, PTMS, PTOV1, PTP4A1, PTP4A2, PTPA, PTPDC1, PTPN1, PTPN11, PTPN14, PTPN18, PTPN23, PTPN3, PTPN5,
PTPN6, PTPRCAP, PTPRD, PTPRG, PTPRJ, PTPRK, PTPRM, PTPRN2, PTPRO, PTPRT, PTPRU, PTRH1, PTS, PTTG1, PUM1, PUM2, PUM3, PURA, PUS1, PUS10, PUSL1, PVALEF, PVR, PXDC1, PXDN,
PXK, PXN, PXT1, PYCR1, PYCR2, PYGO2, PYROXD2, PYY, QDPR, QKI, QPCT, QRFPR, QRICH1, QRSL1, QTMAN, QTRT1, R3HCC1L, RAB10, RAB11A, RAB12, RAB13, RAB17, RAB19, RAB1A, RAB21
